Organism: Xenopus tropicalis
Source: Gene Ontology annotations
Aspect: biological process
Evidence codes: IBA biological aspect of ancestor; IEA electronic annotation; ISS sequence or structural similarity

Genes annotated directly (5):
- dusp3 (dual specificity phosphatase 3): acts upstream of or within, IEA
- garem1 (GRB2 associated regulator of MAPK1 subtype 1): involved in, IBA
- pde8a (phosphodiesterase 8A): acts upstream of or within, IEA | involved in, IBA
- syap1 (synapse associated protein 1): acts upstream of or within, IEA
- zfp36l2 (ZFP36 ring finger protein-like 2): acts upstream of or within, ISS

GO term: cellular response to epidermal growth factor stimulus
Any process that results in a change in state or activity of a cell (in terms of movement, secretion, enzyme production, gene expression, etc.) as a result of an epidermal growth factor stimulus.
Identifier: GO:0071364
Synonyms: cellular response to EGF stimulus
Parent terms: is a response to epidermal growth factor; is a cellular response to growth factor stimulus
